# leukemia, acute myeloid

Organism: Homo sapiens
Source: Harmonizome dataset GAD Gene-Disease Associations
Set type: disease
Association: gene-disease associations curated from genetic association studies
Measurement: genetic association by data aggregation from genome-wide association and other genetic association studies

Genes (9):
GSTM1, NQO1, ABCB1, KIT, KRAS, EPHX1, FLT3, MPO, GSTT1
